miR-29b
Rattus norvegicus, miRecords validated targets

Validated targets (2):
- Cav2 (caveolin 2): PMID 17652184
- Insig1 (insulin induced gene 1): PMID 17652184
